Organism: Homo sapiens
Source: miEAA, NPInter mature

microRNAs (4):
hsa-miR-3681-3p hsa-miR-216a-3p hsa-miR-125a-3p hsa-miR-1226-3p

microRNA set: NCKIPSD
